arteriosclerosis
Homo sapiens, DISEASES (Jensen lab), knowledge channel; confidence from 1 to 5

An artery disease that is characterized by a thickening and hardening of arterial walls in the arteries.

Identifier: DOID:2349
Synonyms: arterioscleroses; ARTERIOSCLEROSIS DISORDER; arteriosclerotic vascular disease
Parent terms: is a artery disease; is a Arterial Occlusive Diseases
Child terms with annotated genes: Schimke immuno-osseous dysplasia (1); intracranial arteriosclerosis (1); arteriosclerotic cardiovascular disease (8)

Genes annotated directly: confidence 4, UniProtKB-KW (8):
ABCA1, APOA1, APOB, APOBR, CETP, LDLRAP1, LPA, RSAD2

Further genes annotated to more specific terms (2):
NOTCH3, SMARCAL1
